GO term: midgut development
Species: Drosophila melanogaster
Database: Gene Ontology annotations
Description: The process whose specific outcome is the progression of the midgut over time, from its formation to the mature structure. The midgut is the middle part of the alimentary canal from the stomach, or entrance of the bile duct, to, or including, the large intestine.
Identifier: GO:0007494
Parent terms: is a digestive tract development
Child terms with annotated genes: visceral mesoderm-endoderm interaction involved in midgut development (2); anterior midgut development (4); posterior midgut development (1)
Aspect: biological process
Evidence codes: IEP expression pattern; IGI genetic interaction; IMP mutant phenotype; TAS traceable author statement

Genes annotated directly (32):
- cv-c (crossveinless c): involved in, IMP PMID:15843408
- mew (multiple edematous wings): involved in, TAS PMID:10936444
- dve (defective proventriculus): involved in, IMP PMID:21376808; IMP PMID:9732270
- dib (disembodied): involved in, IMP PMID:10976044
- srp (serpent): involved in, TAS PMID:10512197; TAS PMID:11959838
- abd-A (abdominal A): involved in, TAS PMID:10512197
- Scr (Sex combs reduced): involved in, TAS PMID:10512197
- Ubx (Ultrabithorax): involved in, TAS PMID:10512197
- fz (frizzled): involved in, IGI with fz2 PMID:10457026
- tsh (teashirt): involved in, IMP PMID:7607071
- Antp (Antennapedia): involved in, TAS PMID:10512197
- opa (odd paired): involved in, IEP PMID:7781900; IMP PMID:7781900
- Sox21a (Sox21a): involved in, IMP PMID:27187149
- FoxK (Forkhead box K): involved in, IMP PMID:19075113
- cnn (centrosomin): involved in, IMP PMID:8582295
- Abd-B (Abdominal B): involved in, TAS PMID:10512197
- byn (brachyenteron): involved in, IMP PMID:9012492
- LanB2 (Laminin B2): involved in, IMP PMID:21387145
- emc (extra macrochaetae): involved in, IMP PMID:12471442
- vn (vein): involved in, IMP PMID:19141677
- fz2 (frizzled 2): involved in, IGI with fz PMID:10457026
- spo (spook): involved in, IMP PMID:12676319
- mys (myospheroid): involved in, TAS PMID:10936444
- if (inflated): involved in, TAS PMID:10936444
- Hakai (hakai): involved in, IMP PMID:19682089
- scb (scab): involved in, TAS PMID:10936444
- shn (schnurri): involved in, IMP PMID:7774018
- Gp93 (Glycoprotein 93): involved in, IMP PMID:20044986
- shd (shade): involved in, IMP PMID:14610274
- sad (shadow): involved in, IMP PMID:12676319
- GATAe (GATAe): involved in, IMP PMID:15680371; IMP PMID:26719127
- lab (labial): involved in, TAS PMID:10512197

Further genes annotated to more specific terms (5):
zip, Mef2, Pngl, Ssk, sisA
